paracentral lobule, anterior part, right, superior bank of gyrus
Homo sapiens, Harmonizome dataset Allen Brain Atlas Adult Human Brain Tissue Gene Expression Profiles

Set type: tissue
Association: gene-tissue associations by differential expression of gene across tissues
Measurement: gene expression by microarray

High expression (177):
CST2, GPR20, CDCA5, ASPNAT, DLST, NFAT5, SORCS3, TFRC, KCNK6, SH2D1B, UBL4A, RTN4RL2, LCP2, ADH4, DUXAP10, GAS2L1P2, GPR84, CSN1S1, FBXL19-AS1, IMPA2, KRTAP26-1, TFAP2C, TRMT2B, UGP2, ZC3H7B,
SMURF1, UBQLN4, SPANXN2, TRIM49B, PEX26, LOC100130264, RBPMS2, LCE3C, FRG1BP, SPMIP3, ACBD7, GRIK4, C1orf21, LOC645181, PPIAP26, PGAM4, ANKRD62, AARD, MYO5BP2, TMT1B, THEMIS, SOX5, LAIR2, RNA28S5, LINC00545,
HES6, LIMK1, UBR3, SDCCAG8, AGMAT, RPTOR, KPLCE, GLT1D1, CNTFR, ARHGAP11B, VSTM1, SDHC, STAC2, GOLGA2P3Y, CAMTA2, MIR600HG, CHMP4B, ISY1, RAB6B, LOC650157, DIO3, WNT16, LGALS8, LOC643438, PFN2,
FOXB2, RFPL3S, POU3F3, PEBP1, GABRP, LRRC14, LRP5L, OR51A7, PCDHB16, LOC344593, ACSL6, LGALS2, KMT2D, LAMTOR3, LOC131055, OLFM4, SLC43A2, PEX14, CCN4, ANP32CP, PLCH1, PPIAL4G, BRSK1, NF2, QTMAN,
CA13, PEX5, CCDC25, PHLDB2, R3HDM2, NAP1L1, FAM78A, WNT7A, SURF4, BORCS8-MEF2B, DOCK3, DPP4, TCL1A, ATXN7L3, FLJ22184, DTL, ST3GAL1, YWHAH-AS1, LOC643997, CXCL5, MAP2K5, CD47, MRPS10, OSBPL3, ETV4,
TPPP, ARHGAP25, SPEM1, PCDHB9, MTUS2, RUBCN, CALHM1, ZMAT3, SKIDA1, ARHGAP39, E2F1, VWA5B2, SPRY4, LOC729739, FBXO41, LOC392352, GNA14, SCN10A, EXOC3, LOC402644, GAS2L3, DLD, DZIP1, DNAJC7, STAU1,
CFL1P1, LYPD5, PRR34, DEFA5, WFDC12, SBSN, MRPL42P5, CACNB1, DPY19L1, FKBP10, COPS9, EFNA5, FREM2, PPARD, OR6V1, LOC729313, TGFB2, LTO1, SETP10, ATP5MC2, ADAM8, KCNJ8, CDK1, GLUL, NPBWR2,
CHRDL1, RFPL3

Low expression (481):
GLB1L RBM42 LILRB3 CPB1 ANG RNASEH2A CHRNA5 ZNF677 TMC8 TASL TMA7 CFB DHX29 PEX1 CD40 SERHL RNASE6 GNLY GPR34 H1-6 HDAC2 PYCARD TAF6L ALG2 MS4A7
NXF2 CD163 RRP1B RNF32 TIPE2 TXNRD3 SLC52A2 LSM7 THSD4 ZNF185 IL37 ITGAX C1QB CYBB VAMP8 AKR1B10 HLA-DMB HLA-DRA C1QA SNHG7 NUAK2 NFX1 CDIPTOSP MAN2B1 RPLP0
CD72 IKZF1 RAD51B CASP1 TLR1 FKTN MS4A6A PRXL2C DPF2 PRM1 APOBEC3G TMEM207 ARHGAP15 TCN1 CDIN1 CD74 PARVG FHL5 NAALADL1 SLFN11 NAT9 AK8 C15orf62 ZNF174 BRI3
LCP1 DHODH TMEM220 FGF4 ECSCR SLC25A28 ACTRT1 LOC729839 OR6C2 TLR6 GRAMD2A RGS18 MSL2 TMEM168 SSR4 RRN3P2 ALG8 OLFML3 HYAL2 TCF19 SH3TC1 PIK3R6 CYP27C1 CFAP298 HLA-DPA1
DUS4L CPED1 CYTH4 CCDC116 PTAFR GBA3 STAB1 GALK1 MTHFS MLH3 GLT8D1 KIF2C CALCRL FLNB RPL6 ALOX5 DOK1 HAUS8 RRP9 GPX7 LAPTM5 ZP1 CASS4 RPGRIP1 UBA7
OSM IL31 FCGR2A TMPRSS11E KCNK17 TMED4 SCAMP2 HPGDS TAS2R1 CD247 TRIM27 HEBP1 LINC00029 NIBAN1 NSUN7 POT1 HLA-DPB1 IL16 S1PR3 TLR7 KASH5 ATP8B4 HK2 PRIM2 PADI6
OR8H3 FGL2 NADSYN1 SOX14 ZNF618 TEKT4P2 POLE2 RASSF1 DNAAF5 HPS3 COL6A5 CD93 ASCC1 HLA-B CREG1 COXFA4L3 C2orf15 PSG11 IGSF6 RPL13AP17 SNX8 ANKRD36BP1 PRPF4 HBEGF FAU
FAAH ZNF879 ZNF747 RGS1 H2AC7 ERI2 CDK4 RETNLB MAF DHX15 LOC100130700 HLA-DMA TREM2 PGM5 HLA-DRB4 FAAP24 MS4A4A RTTN ZKSCAN2 FMO2 PAXX KLHL6 PLP2 CMTM7 ARFGAP3
RBM23 IRF6 VLDLR HAVCR2 REC8 LOC100287525 LINC00597 ATRIP CFAP97 NDUFB7 RPL13 CD69 INTS4 SLC29A3 DNAJC12 CCL5 OR8S1 ZNF484 H3-3B IRF1 PI15 IL36R RP2 TBP LINC02381
CLIC1 PSMB1 FAM114A1 ITGB3 PTPMT1 TRMT112 LMAN2 LYL1 NUP188 FLNA LINC00847 CLEC17A TMEM18 PTOV1 CPNE2 SLC15A3 HLA-DRB5 SFRP4 SYVN1 TRIP10 PLCG2 OR8B12 CP DERL1 GOLT1A
USP30 SLC25A1 MRPS26 ECD EXOSC8 HACL2 FCRL6 NRDE2 ZNF266 DHRS2 CCDC196 FIRRM POTEI MAD2L2 LIMS3 ABRAXAS1 NXF5 TELO2 H2AC19 MIA SLC25A21-AS1 ADAM28 CD300A ADPRH LST1
UBXN1 HLA-L DPM3 GAMT TBC1D8B LILRB4 CNNM3 SAPCD1 ACSL1 LY86 SMU1 SLC7A3 GABRQ GPRC5D VWA5B1 FPGS PRSS30P COPG2 MGC12916 CCHCR1 MSH5 EIF4A1 DIS3L CCDC17 HSD17B10
RPL10 PHF19 CFAP410 TRAIP FCGR1BP SNHG32 SHARPIN KLHL28 RGS16 DOCK8 EMILIN1 ZNF414 MND1 COPE WDR77 TRAPPC2L IL1B IL18 MRPL23 SGK1 ETFBKMT NAMPT CCDC13 MFAP4 DPH5
LIG1 HAT1 PGK2 MYO1A LMNA CBLB MSMP MGP HLA-C CLEC7A GINS4 NPB TBC1D15 SPINT1 B4GALT7 PMAIP1 SETD9 AIP SFXN2 PHF1 RRAD TM2D2 IRF2BP2 PDLIM1 TBCB
MOV10L1 SERPINB1 ELF4 P3H4 IFI30 POMGNT1 PCDHB1 MACROH2A1 RPS6KA1 TAL2 RUBCNL PLA2G4D CIBAR2 BAZ2A KLHL27 PODNL1 AMACR CYP2D7 MKS1 DNHD1 BAGE CDK2 CAVIN3 EXOSC1 SEPHS1P4
CRTC2 FABP4 FLJ16124 CIAO2B FLJ45482 PLD5 RBM8A TYMS NAPSB FUT4 PSMB4 CCR1 FAM114A2 NUDT5 FBXL3 ARIH2OS PLD6 TIGD7 VSIG4 WDFY2 CASQ2 CLTCL1 HLA-DRB1 ZNF613 RPP21
TICAM2 RAB27A PTPRC GLIPR2 SMC5 IFI27L1 PFDN5 SMC4 TAGAP B4GALNT2 MTREX LAIR1 MAP3K20 CYP2A13 MBD6 XIST CEBPE CCDC136 RPP38-DT LOC284600 TYROBP SLC6A5 JAGN1 HLA-E PGM5-AS1
H2AC25 FCHSD2 AIF1 ZNF345 EIF3C ZNF45 SLC10A2 MED14 CYTIP NPM1 ACSM1 PYGL CFLAR LOC441528 NSL1 IFRD1 TMEM209 BUD23 ERBB2 XPC CECR2 BRAT1 FSD2 NUP205 GEMIN8
CCNI2 RCN3 CFAP126 RBCK1 STEEP1 PTPN6 ZNF608 UGT2B10 TLN1 CD48 GAFA1 FUCA2 FDXR NCAPG TMED10 MARVELD2 H3C13 E2F5 NOTCH4 TRMO THSD7A AHCY FXYD3 CHI3L2 USP10
CLEC9A SLC7A7 ADGRD1 STK32A A1BG DNASE1
